Anaplastic Oligoastrocytoma
Homo sapiens, DisGeNET, all sources

UMLS: C0431108
Class: Neoplastic Process

Score 0.3 or more (1):
IDH2

Score below 0.1, mostly text-mined (6):
- IDH1 (isocitrate dehydrogenase (NADP(+)) 1)
- APTX (aprataxin)
- STS (steroid sulfatase)
- ATRX (ATRX chromatin remodeler)
- BRAF (B-Raf proto-oncogene, serine/threonine kinase)
- PDGFRA (platelet derived growth factor receptor alpha)
